# Glutathione metabolism Homo sapiens WP100

Organism: Homo sapiens
Source: Enrichr library WikiPathways 2016
Set type: genes taking part in a curated pathway
Resource: http://www.wikipathways.org/index.php/Download_Pathways

Genes (23):
ANPEP, G6PD, GCLC, GCLM, GGT1, GGT2P, GGT5, GGTLC1, GGTLC2, GPX1, GPX2, GPX3, GPX4, GSR, GSS, GSTA1, GSTA5, GSTM1, GSTM2, GSTT2, IDH1, LOC102724197, OPLAH
